# cellular response to cold

Organism: Macaca mulatta
Source: Gene Ontology annotations
Aspect: biological process
Evidence codes: IEA electronic annotation

Any process that results in a change in state or activity of a cell (in terms of movement, secretion, enzyme production, gene expression, etc.) as a result of a cold stimulus, a temperature stimulus below the optimal temperature for that organism.

Genes annotated directly: involved in, IEA (7):
DNAJC3, EIF2AK3, EIF2AK4, RNF34, SAXO1, SCN11A, UCP1

Identifier: GO:0070417
Synonyms: cellular response to cold stress
Parent terms: is a response to cold; is a cellular response to stress
